GO0005110 frizzled 2 binding
Mus musculus, miEAA, miRWalk GO mature

microRNAs (2):
- mmu-miR-15a-5p
- mmu-miR-16-5p
